GO term: oxidative phosphorylation uncoupler activity
Species: Macaca mulatta
Database: Gene Ontology annotations
Description: Enables the transfer of protons from mitochondrial intermembrane space into mitochondrial matrix, dissipating the proton gradient across the mitochondrial inner membrane established by the electron transport chain during the oxidative phosphorylation (proton leak). Proton leak uncouples the processes of electron transport/proton generation and ATP synthesis.
Identifier: GO:0017077
Parent terms: is a transmembrane transporter activity
Aspect: molecular function
Evidence codes: IBA biological aspect of ancestor; IEA electronic annotation

Genes annotated directly (4):
- UCP2 (uncoupling protein 2): enables, IBA
- UCP3 (uncoupling protein 3): enables, IEA
- SLC25A4 (solute carrier family 25 member 4): enables, IEA
- UCP1 (uncoupling protein 1): enables, IBA; IEA
